Organism: Danio rerio
Source: Gene Ontology annotations
Aspect: biological process
Evidence codes: IMP mutant phenotype

Genes annotated directly (1):
- dync1li1 (dynein, cytoplasmic 1, light intermediate chain 1): acts upstream of or within, IMP PMID:36682603

GO term: retinal cone cell apoptotic process
Any apoptotic process in a retinal cone cell, one of the two photoreceptor cell types of the vertebrate retina.
Identifier: GO:0097474
Synonyms: cone photoreceptor apoptotic process
Parent terms: is a neuron apoptotic process; is a retinal cell apoptotic process
